# MAPAC-HS-77

Organism: Homo sapiens
Source: Enrichr library DepMap CRISPR GeneDependency CellLines 2023
Set type: genes whose CRISPR knockout reduces the fitness of a cancer cell line
Resource: https://depmap.org/

Genes (418):
AARS2, ABCD1, ACOX1, ACSL3, ADAT3, ADSS2, AGPAT2, AGR2, AHNAK, AHR, AIFM1, AKIRIN1, ALG10B, ANAPC13, ANKRD17, ANKRD49, ANKRD52, APH1A, ARF1, ARHGEF7, ARID1A, ARID4A, ARMC5, ARNT, ARPC2,
ASCC3, ATAD5, ATIC, ATMIN, ATXN10, ATXN7L3, AURKAIP1, BAP1, BAZ1A, BCAR1, BCL10, BCL9L, BET1, BRAT1, BRK1, C18ORF21, C19orf25, CAB39, CACNA1G, CAD, CAMLG, CAND1, CARD10, CARM1, CCDC12,
CCDC137, CCDC22, CCNC, CCP110, CD276, CD2BP2, CDC25B, CDC42SE1, CDK13, CDK6, CENPP, CEPT1, CHCHD3, CHTF8, CIRSR, CNOT2, CNOT7, CNOT9, COASY, CRAMP1, CRYGD, CTAGE9, CTNNA1, CTNNB1, CWC25,
CYB5R4, DCP2, DDA1, DDX1, DDX17, DDX28, DERL1, DHODH, DHX29, DICER1, DLG5, DLST, DNAJB6, DNAJC19, DOCK5, DRAP1, DROSHA, DVL1, E2F1, EDC4, EEFSEC, EFR3A, EGFR, EGR2, EHMT2,
EIF4E2, EIF4H, EIF5AL1, EIF5B, ELMO3, ELOF1, EMC4, ERBB2, ESRRA, EXOC8, FAAP20, FADD, FAF2, FBXO11, FCHO2, FGFR1OP2, FH, FIS1, FLII, FOSL1, FOXA2, FOXK1, FOXO3B, FZD5, GALNT11,
GART, GDF1, GET1, GGNBP2, GJA3, GLRX3, GMNN, GOLGA8R, GRHL2, GRK2, GTF3C6, H2BC3, HAPSTR1, HCN2, HIKESHI, HMGN1, HNF1B, HNRNPA1, HNRNPR, HSBP1, HSD17B4, HSF1, HSP90AA1, ICE2, ID2,
IDH3A, IGLON5, ILK, IMPDH2, INS, INTS10, INTS13, INTS14, INTS15, IRF2BP2, ITGAV, ITGB1, JUNB, KAT7, KCND3, KCTD10, KDM8, KHDRBS1, KLF5, KLHL11, KMT2A, KMT2D, KPNA2, KRAS, KRTAP17-1,
KRTAP4-3, KRTAP5-1, KRTCAP2, LCE1B, LIN9, LRP5, LRRC37A3, LSM12, LSM14A, MAEA, MAFF, MAPK1, MARCHF5, MATR3, MBTD1, MBTPS2, MDH2, MECOM, MED10, MED16, MED19, MED23, MED24, MED25, MED7,
MESD, METTL1, MGAT1, MICALL1, MICOS10, MIMS1, MLX, MON2, MPRIP, MRPL24, MTCH2, MTHFD1, MTX2, MYBL2, NACC1, NASP, NCKAP1, NCOA6, NCOR2, NDE1, NDUFA13, NFE2L3, NFYA, NIPBL, NME2,
NR2C2AP, NSMCE1, NSMCE4A, NUP58, NXT1, ORC3, OST4, PARD6B, PC, PCM1, PCNX3, PDCL, PDK2, PDPR, PEX1, PEX10, PEX11B, PEX12, PEX13, PEX14, PEX19, PEX2, PEX26, PEX5, PEX6,
PFAS, PGM3, PHF12, PHF23, PIAS1, PIK3CB, PITRM1, PKN2, PMM2, PNKP, POC1A, POC1B, POLE3, POLR1G, POLR3D, PORCN, PPIH, PPP6C, PQBP1, PRCC, PRKCSH, PRKCZ, PRPF39, PRRC2A, PRRC2C,
PSENEN, PSME3, PSMG1, PSTK, PTBP1, PTK2, PTP4A1, PTP4A2, QRICH1, RAB10, RAB5C, RAB6A, RAB7A, RABIF, RAF1, RANBP1, RAPGEF1, RAPGEFL1, RBM10, RBM12, RBM15, RBM18, RBM27, RBM47, RELA,
REM1, RGP1, RHOA, RHPN1, RIC8A, RICTOR, RNH1, RPRD2, RRAGA, RRAGC, RSPH9, RTRAF, RTTN, SCAF8, SCNM1, SDHAF2, SEPHS2, SEPSECS, SEPTIN9, SETD2, SGO2, SHLD2, SHOC2, SINHCAF, SLC25A28,
SLC25A38, SLC25A5, SLC2A1, SLMAP, SMS, SNRNP48, SOX9, SPAG5, SPICE1, SRC, SREBF1, ST3GAL1, STIP1, STRIP1, STT3A, STX4, STXBP3, SYNCRIP, TACC3, TADA1, TADA2A, TADA2B, TADA3, TAF5L, TAF6L,
TAFAZZIN, TBC1D10C, TBL1XR1, TCERG1, TCF7L2, TEAD1, TEDC1, TEDC2, TEPSIN, THOC6, TIPRL, TLN1, TM2D1, TM2D2, TMEM82, TMSB10, TOR2A, TRMT61A, TRNAU1AP, TSC22D2, TTC7A, TUBB4B, TUBD1, TUBE1, UAP1,
UBA5, UBA6, UBE2H, UBE2S, UBE2V1, UBE2Z, UFC1, UFL1, UFM1, UMPS, USE1, UTP14A, VASP, VCPIP1, VEZT, VPS16, VPS36, VPS4B, VPS52, WASF2, WBP4, WDR26, WDR48, WDR73, WLS,
WNT7B, WWTR1, XYLT2, YAP1, YEATS2, ZBTB7A, ZBTB7B, ZC3H10, ZC3H13, ZC3H3, ZFC3H1, ZFP91, ZFX, ZNF217, ZNF479, ZNF593, ZNF622, ZNF638
